microRNA set: UAUCCUC
Species: Homo sapiens
Database: miEAA, miRBase Seed family mature

microRNAs (1):
hsa-miR-9903
